normal mitotic cell cycle DNA replication checkpoint
Schizosaccharomyces pombe, PomBase single-locus phenotype annotations

A cell cycle checkpoint phenotype in which the mitotic cell cycle DNA replication checkpoint is normal (i.e. indistinguishable from wild type). The mitotic DNA replication checkpoint normally prevents the initiation of mitosis until DNA replication is complete.

Identifier: FYPO:0004474
Synonyms: normal DNA replication checkpoint during mitotic cell cycle; normal DNA replication checkpoint during vegetative growth; normal mitotic DNA replication checkpoint activation
Parent terms: is a normal mitotic cell cycle checkpoint

Genes whose perturbation gives this phenotype (9):
- dma1 (mitotic spindle checkpoint ubiquitin ligase Dma1): dma1::ura4+ (disruption, Not assayed or wild type, cell growth assay) PMID:8978687
- mcm2 (MCM DNA helicase complex subunit Mcm2): cdc19-P1 (amino_acid_mutation, Not assayed or wild type, microscopy) PMID:7876346
- gpl1 (Gpl1-Gih35-Wdr83 complex RNA-binding subunit): gpl1delta (deletion, Flow cytometry data) PMID:38673778
- set2 (histone lysine H3-K36 methyltransferase Set2): set2delta (deletion, microscopy) PMID:28903048
- gih35 (ATP-dependent RNA helicase): gih35delta (deletion, Flow cytometry data) PMID:38673778
- cdc20 (DNA polymerase epsilon catalytic subunit Cdc20): cdc20-D276A,E278A (amino_acid_mutation, Not assayed or wild type, Western blot assay) PMID:34228709; cdc20delta (deletion, microscopy) PMID:9356477
- pcn1 (DNA polymerase delta processivity factor): pcn1delta (deletion, microscopy) PMID:9356477
- cdc25 (protein tyrosine phosphatase Cdc25): cdc25-13A (amino_acid_mutation, Not assayed or wild type, microscopy) PMID:22665807
- wdr83 (WD repeat-containing protein): wdr83delta (deletion, Flow cytometry data) PMID:38673778
